PD229756
Homo sapiens, Probes & Drugs

Targets (4):
- RORC (RAR related orphan receptor C): biochemical pActivity 6.0
- ALDH1A1 (aldehyde dehydrogenase 1 family member A1): biochemical pActivity 4.4
- MAPT (microtubule associated protein tau): biochemical pActivity 5.0
- LMNA (lamin A/C): biochemical pActivity 8.35
